SNU685
Homo sapiens, Harmonizome dataset CCLE Cell Line Gene Mutation Profiles

cell line derived from endometrium (Cancer Cell Line Encyclopedia)

Set type: cell line
Association: gene-cell line associations by mutation of gene in cell line
Measurement: gene mutation by hybrid capture sequencing

Genes (91):
- AAK1 (AP2 associated kinase 1)
- ADAM28 (ADAM metallopeptidase domain 28)
- ADGRG4 (adhesion G protein-coupled receptor G4)
- AKAP12 (A-kinase anchoring protein 12)
- ALPK3 (alpha kinase 3)
- APBB1IP (amyloid beta precursor protein binding family B member 1 interacting protein)
- APC (APC regulator of Wnt signaling pathway)
- AURKC (aurora kinase C)
- CCNA1 (cyclin A1)
- CDH11 (cadherin 11)
- CEP43 (centrosomal protein 43)
- CHRNA5 (cholinergic receptor nicotinic alpha 5 subunit)
- CLTCL1 (clathrin heavy chain like 1)
- CREB3L2 (cAMP responsive element binding protein 3 like 2)
- CSNK2A1 (casein kinase 2 alpha 1)
- CSPG4 (chondroitin sulfate proteoglycan 4)
- DDR2 (discoidin domain receptor tyrosine kinase 2)
- DDX10 (DEAD-box helicase 10)
- DST (dystonin)
- DYRK4 (dual specificity tyrosine phosphorylation regulated kinase 4)
- EDN1 (endothelin 1)
- EPHA6 (EPH receptor A6)
- ETV1 (ETS variant transcription factor 1)
- ETV6 (ETS variant transcription factor 6)
- FANCG (FA complementation group G)
- FLI1 (Fli-1 proto-oncogene, ETS transcription factor)
- FLNC (filamin C)
- FMN2 (formin 2)
- FN1 (fibronectin 1)
- FRK (fyn related Src family tyrosine kinase)
- FURIN (furin, paired basic amino acid cleaving enzyme)
- GLI3 (GLI family zinc finger 3)
- GRAMD1B (GRAM domain containing 1B)
- GRIA3 (glutamate ionotropic receptor AMPA type subunit 3)
- GRIN2B (glutamate ionotropic receptor NMDA type subunit 2B)
- HIF1A (hypoxia inducible factor 1 subunit alpha)
- HNRNPH1 (heterogeneous nuclear ribonucleoprotein H1)
- ILK (integrin linked kinase)
- ITGB1 (integrin subunit beta 1)
- ITIH6 (inter-alpha-trypsin inhibitor heavy chain family member 6)
- ITPR2 (inositol 1,4,5-trisphosphate receptor type 2)
- KAT6B (lysine acetyltransferase 6B)
- KLK7 (kallikrein related peptidase 7)
- LRP2 (LDL receptor related protein 2)
- LRRK2 (leucine rich repeat kinase 2)
- MAML3 (mastermind like transcriptional coactivator 3)
- MAP2K1 (mitogen-activated protein kinase kinase 1)
- MAP3K14 (mitogen-activated protein kinase kinase kinase 14)
- MAPK7 (mitogen-activated protein kinase 7)
- MPPED2 (metallophosphoesterase domain containing 2)
- MST1R (macrophage stimulating 1 receptor)
- MYH10 (myosin heavy chain 10)
- MYLK (myosin light chain kinase)
- MYT1 (myelin transcription factor 1)
- NCAM1 (neural cell adhesion molecule 1)
- NPM1 (nucleophosmin 1)
- NPR1 (natriuretic peptide receptor 1)
- NPRL2 (NPR2 like, GATOR1 complex subunit)
- NR1H2 (nuclear receptor subfamily 1 group H member 2)
- NUP210 (nucleoporin 210)
- NYNRIN (NYN domain and retroviral integrase containing)
- PAK5 (p21 (RAC1) activated kinase 5)
- PAX3 (paired box 3)
- PAXIP1 (PAX interacting protein 1)
- PDE4DIP (phosphodiesterase 4D interacting protein)
- PIK3C2G (phosphatidylinositol-4-phosphate 3-kinase catalytic subunit type 2 gamma)
- PKDCC (protein kinase domain containing, cytoplasmic)
- PKHD1 (PKHD1 ciliary IPT domain containing fibrocystin/polyductin)
- PLK3 (polo like kinase 3)
- PRKAR1A (protein kinase cAMP-dependent type I regulatory subunit alpha)
- PRKCA (protein kinase C alpha)
- PRKDC (protein kinase, DNA-activated, catalytic subunit)
- RECQL4 (RecQ like helicase 4)
- ROBO2 (roundabout guidance receptor 2)
- ROS1 (ROS proto-oncogene 1, receptor tyrosine kinase)
- RPTOR (regulatory associated protein of MTOR complex 1)
- SET (SET nuclear proto-oncogene)
- STK31 (serine/threonine kinase 31)
- TAF1 (TATA-box binding protein associated factor 1)
- TAOK2 (TAO kinase 2)
- TEC (tec protein tyrosine kinase)
- TG (thyroglobulin)
- TLK1 (tousled like kinase 1)
- TMEM123 (transmembrane protein 123)
- TOX3 (TOX high mobility group box family member 3)
- TP53 (tumor protein p53)
- TPR (translocated promoter region, nuclear basket protein)
- TRIM37 (tripartite motif containing 37)
- TTN (titin)
- VEGFC (vascular endothelial growth factor C)
- ZMYM2 (zinc finger MYM-type containing 2)
